Organism: Homo sapiens
Source: Enrichr library Rare Diseases AutoRIF Gene Lists
Set type: genes associated with a disease
Resource: https://amp.pharm.mssm.edu/geneshot/

Genes (145):
ABO ABR ACE ACR ACVR1 ADM AFP AGA AHR AMT ANG APC APP ARC ARSB ATP2B4 BAD BCR BIK BLK BMP2 C2 CAD CAPS CARS1
CASP3 CAST CFD CFP CHAD CHAT CHRNG CHST3 COIL COL10A1 COL1A1 COL1A2 COL2A1 COL3A1 COL5A1 COL5A2 CPM CPO CRP DCT DKK1 EPO F2 FAS FBN2
FES FRY GALC GALNS GAN GDF5 GEM GLB1 GNAS GORAB GRN HIP1 HOXB9 HP HRAS HRH2 HSPG2 IDE INHA KARS1 KIF22 KIT KL KY LARS1
LAT LUM MAF MAL MALL MAP2K2 MARS1 MOK MOS MPL MSC MSN MTM1 MTR NF1 OAT OCM OSCAR PALM PCNT PDF PIGA POLE POLI POLL
PRKN PSD PTS REN RFK RHO RIOX2 RUNX2 SAG SCD SCT SELL SHD SKI SLC26A2 SLC2A10 SMAD2 SMN1 SMS SOX9 SP1 SP2 SPR SRL STAM
STAR STH STRAP STS SYK SYNGAP1 TANK TARS1 TBX4 TDH TF TG TGFB1 TGFBR2 TNF TPO TRO UBA2 VDR VIP

Gene set: Hip subluxation
